Organism: Homo sapiens
Source: Gene Ontology annotations
Aspect: biological process
Evidence codes: IBA biological aspect of ancestor; IDA direct assay; IMP mutant phenotype; NAS non-traceable author statement

Genes annotated directly (12):
- ERP29 (endoplasmic reticulum protein 29): involved in, NAS PMID:22064321
- UBXN6 (UBX domain protein 6): involved in, IMP PMID:19818707
- AMFR (autocrine motility factor receptor): involved in, NAS PMID:16275660
- MYOD1 (myogenic differentiation 1): involved in, IMP PMID:19818707
- PEX6 (peroxisomal biogenesis factor 6): involved in, IDA (part of protein import into peroxisome matrix, receptor recycling) PMID:16854980; IDA PMID:29884772; IBA
- PLAA (phospholipase A2 activating protein): involved in, NAS PMID:19887378
- VCP (valosin containing protein): involved in, NAS PMID:16275660; IMP PMID:19818707; NAS PMID:19887378; NAS PMID:24163436; 1 more
- UBXN2B (UBX domain protein 2B): involved in, IDA PMID:33058883
- ANGPTL4 (angiopoietin like 4): involved in, IDA (has input LPL) PMID:29899144
- VCPIP1 (valosin containing protein interacting protein 1): involved in, NAS PMID:24163436
- HSP90AA1 (heat shock protein 90 alpha family class A member 1): involved in, NAS (occurs in lysosomal membrane; part of chaperone-mediated autophagy) PMID:20176123
- PEX1 (peroxisomal biogenesis factor 1): involved in, IDA (part of protein import into peroxisome matrix, receptor recycling) PMID:16854980; IDA PMID:29884772; IBA

Complexes and other annotated entities (6):
- VCP-AMFR AAA ATPase complex: involved in, NAS PMID:16275660
- VCP-PLAA AAA ATPase complex: involved in, NAS PMID:19887378
- VCP-UBXN2B AAA ATPase complex: involved in, IDA PMID:33058883
- VCP-UBXN6 AAA ATPase complex: involved in, IMP PMID:19818707
- VCP-VCPIP1 AAA ATPase complex: involved in, NAS PMID:24163436
- VCP-YOD1 AAA ATPase complex: involved in, IMP PMID:19818707

GO term: protein unfolding
The process of assisting in the disassembly of non-covalent linkages in a protein or protein aggregate, often where the proteins are in a non-functional or denatured state.
Identifier: GO:0043335
Parent terms: is a cellular process
